Organism: Rattus norvegicus
Source: Gene Ontology annotations
Aspect: biological process
Evidence codes: IBA biological aspect of ancestor; IEA electronic annotation; IGI genetic interaction; ISO sequence orthology

Genes annotated directly (4):
- Ank3 (ankyrin 3): involved in, IGI with UniProtKB:Q12955 PMID:14757759; ISO
- Tlcd1 (TLC domain containing 1): involved in, IBA; IEA; ISO
- Sptbn1 (spectrin, beta, non-erythrocytic 1): involved in, IEA; ISO
- Tlcd2 (TLC domain containing 2): involved in, IBA; IEA; ISO

Further genes annotated to more specific terms (56):
Chmp3, Mir138-1, Chmp1b, S100a10, Spast, Lrp4, Mir138-2, Lemd3, Mafb, Emp2, Pacsin2, Nlgn1, Ube2m, Psap, Chmp5, Nrxn2, Stx4, Stx2, Chmp2a, Ankle2, Chmp2b, Dmkn, Hdac3, Lrch4, Nlgn2,
Nlgn3, Ilk, Il1rapl1, Ptprd, Chmp4b, Iqgap1, Flot1, Emd, Chmp1a, Tmpo, Brox, Cdh2, Cav3, Reep3, Anxa2, Ephb2, Chmp4c, Magi2, Casp14, Reep4, Ugcg, Chmp6, Cav2, Nrxn1, Col6a1,
Rftn1, Chmp4bl1, Chmp7, Banf1, Pten, Cav1

GO term: membrane assembly
The aggregation, arrangement and bonding together of a set of components to form a membrane.
Identifier: GO:0071709
Parent terms: is a cellular component assembly; is a membrane organization; part of membrane biogenesis
Child terms with annotated genes: membrane raft assembly (15); nuclear membrane reassembly (21); postsynaptic membrane assembly (9); presynaptic membrane assembly (8); cornified envelope assembly (8)
